Bos indicus x Bos taurus: curated Gene Ontology annotations
Source: UniProt-GOA
Evidence codes: ISS sequence or structural similarity

growth hormone receptor binding (molecular function, GO:0005131)
- Q2PQK2 (Somatotropin): enables, ISS

zymogen binding (molecular function, GO:0035375)
- CSN3 (Kappa-casein): enables, ISS

cell population proliferation (biological process, GO:0008283)
- Q2PQK2: involved in, ISS

insulin secretion (biological process, GO:0030073)
- Q2PQK2: involved in, ISS

negative regulation of fatty acid biosynthetic process (biological process, GO:0045717)
- Q2PQK2: involved in, ISS

negative regulation of gene expression (biological process, GO:0010629)
- Q2PQK2: involved in, ISS

negative regulation of testosterone secretion (biological process, GO:2000844)
- Q2PQK2: involved in, ISS

negative regulation of urine volume (biological process, GO:0035811)
- Q2PQK2: involved in, ISS

positive regulation of aldosterone secretion (biological process, GO:2000860)
- Q2PQK2: involved in, ISS

positive regulation of cholesterol biosynthetic process (biological process, GO:0045542)
- Q2PQK2: involved in, ISS

positive regulation of diacylglycerol biosynthetic process (biological process, GO:1900482)
- Q2PQK2: involved in, ISS

positive regulation of fatty acid biosynthetic process (biological process, GO:0045723)
- Q2PQK2: involved in, ISS

positive regulation of feeding behavior (biological process, GO:2000253)
- Q2PQK2: involved in, ISS

positive regulation of lactation (biological process, GO:1903489)
- Q2PQK2: involved in, ISS

positive regulation of phospholipid biosynthetic process (biological process, GO:0071073)
- Q2PQK2: involved in, ISS

positive regulation of steroid hormone secretion (biological process, GO:2000833)
- Q2PQK2: involved in, ISS

positive regulation of triglyceride biosynthetic process (biological process, GO:0010867)
- Q2PQK2: involved in, ISS

protein secretion (biological process, GO:0009306)
- Q2PQK2: involved in, ISS

renal sodium ion absorption (biological process, GO:0070294)
- Q2PQK2: involved in, ISS

response to 11-deoxycorticosterone (biological process, GO:1903496)
- CSN3: involved in, ISS

response to dehydroepiandrosterone (biological process, GO:1903494)
- CSN3: involved in, ISS

response to estradiol (biological process, GO:0032355)
- CSN3: involved in, ISS

response to food (biological process, GO:0032094)
- Q2PQK2: involved in, ISS

response to nutrient levels (biological process, GO:0031667)
- Q2PQK2: involved in, ISS

response to progesterone (biological process, GO:0032570)
- CSN3: involved in, ISS

Golgi apparatus (cellular component, GO:0005794)
- PRNP (Major prion protein): located in, ISS
- CSN3: located in, ISS

Golgi lumen (cellular component, GO:0005796)
- CSN3: located in, ISS

extracellular region (cellular component, GO:0005576)
- CSN3: located in, ISS
- Q2PQK2: located in, ISS

membrane raft (cellular component, GO:0045121)
- PRNP: colocalizes with, ISS

plasma membrane (cellular component, GO:0005886)
- PRNP: located in, ISS
